PD230006
Homo sapiens, Probes & Drugs

Targets (6):
- ALDH1A1 (aldehyde dehydrogenase 1 family member A1): biochemical pActivity 5.85
- IMPA1 (inositol monophosphatase 1): biochemical pActivity 4.95
- LMNA (lamin A/C): biochemical pActivity 5.3
- MAPT (microtubule associated protein tau): biochemical pActivity 4.5
- RXFP1 (relaxin family peptide receptor 1): biochemical pActivity 4.6
- SMN1 (survival of motor neuron 1, telomeric): biochemical pActivity 5.45
